sodium ion transmembrane transporter activity
Homo sapiens, Gene Ontology annotations

Enables the transfer of sodium ions (Na+) from one side of a membrane to the other.

Identifier: GO:0015081
Synonyms: sodium transporter activity
Parent terms: is a metal ion transmembrane transporter activity
Child terms with annotated genes: sodium channel activity (49); calcium:sodium antiporter activity (10); P-type sodium transporter activity (6); solute:sodium symporter activity (85); sodium:proton antiporter activity (16); magnesium:sodium antiporter activity (2); sodium,bicarbonate:chloride antiporter activity (3)
Aspect: molecular function
Evidence codes: IBA biological aspect of ancestor; IDA direct assay; IEA electronic annotation; ISS sequence or structural similarity

Genes annotated directly (8):
- CNNM4 (cyclin and CBS domain divalent metal cation transport mediator 4): enables, IBA; IEA
- SCNN1A (sodium channel epithelial 1 subunit alpha): contributes to, IEA
- SCNN1B (sodium channel epithelial 1 subunit beta): contributes to, IEA
- SCNN1G (sodium channel epithelial 1 subunit gamma): contributes to, IEA
- SLC12A3 (solute carrier family 12 member 3): enables, IEA
- SLC23A1 (solute carrier family 23 member 1): enables, IDA PMID:18094143
- SLC4A8 (solute carrier family 4 member 8): enables, IDA PMID:11133997
- SLC8A2 (solute carrier family 8 member A2): enables, ISS (occurs in plasma membrane) PMID:8021246

Further genes annotated to more specific terms (160):
A0AAG2SWV4, A0ABB0MV19, ASIC1, ASIC2, ASIC3, ASIC4, ASIC5, ATP12A, ATP1A1, ATP1A2, ATP1A3, ATP1A4, ATP1B1, CHP1, GRIK1, GRIK2, GRIK3, GRIK4, GRIK5, GRIN1, HCN1, HCN2, HCN3, HCN4, KCNK1,
KCNK3, KCNK9, MCOLN1, MCOLN3, MFSD2A, NALCN, P2RX7, PKD2, PKD2L1, SCN10A, SCN11A, SCN1A, SCN2A, SCN2B, SCN3A, SCN3B, SCN4A, SCN4B, SCN5A, SCN7A, SCN8A, SCN9A, SCNN1D, SHROOM2, SLC10A1,
SLC10A2, SLC10A3, SLC10A5, SLC10A6, SLC12A1, SLC12A2, SLC13A1, SLC13A2, SLC13A3, SLC13A4, SLC13A5, SLC17A1, SLC17A2, SLC17A3, SLC17A4, SLC17A6, SLC17A7, SLC17A8, SLC18A1, SLC18A2, SLC1A1, SLC1A2, SLC1A3, SLC1A6, SLC1A7,
SLC20A1, SLC20A2, SLC22A1, SLC23A2, SLC24A1, SLC24A2, SLC24A3, SLC24A4, SLC24A5, SLC28A1, SLC28A2, SLC28A3, SLC29A1, SLC34A1, SLC34A2, SLC34A3, SLC38A1, SLC38A2, SLC38A3, SLC38A4, SLC38A5, SLC38A7, SLC41A1, SLC41A3, SLC4A10,
SLC4A11, SLC4A4, SLC4A5, SLC4A7, SLC4A9, SLC5A1, SLC5A10, SLC5A11, SLC5A12, SLC5A2, SLC5A3, SLC5A5, SLC5A6, SLC5A7, SLC5A8, SLC5A9, SLC60A2, SLC6A1, SLC6A11, SLC6A12, SLC6A13, SLC6A14, SLC6A15, SLC6A16, SLC6A17,
SLC6A18, SLC6A19, SLC6A2, SLC6A20, SLC6A3, SLC6A4, SLC6A5, SLC6A6, SLC6A7, SLC6A8, SLC6A9, SLC8A1, SLC8A3, SLC8B1, SLC9A1, SLC9A2, SLC9A3, SLC9A4, SLC9A5, SLC9A6, SLC9A7, SLC9A8, SLC9A9, SLC9B1, SLC9B2,
SLC9C1, SLC9C2, SPNS1, TMEM43, TMEM65, TPCN1, TPCN2, TRPM4, TRPM5, TRPV3
